GO term: mannitol-1-phosphate 5-dehydrogenase activity
Species: Escherichia coli K-12
Database: Gene Ontology annotations
Description: Catalysis of the reaction: D-mannitol 1-phosphate + NAD+ = D-fructose 6-phosphate + NADH + H+.
Identifier: GO:0008926
Parent terms: is a oxidoreductase activity, acting on the CH-OH group of donors, NAD or NADP as acceptor
Aspect: molecular function
Evidence codes: IBA biological aspect of ancestor; IDA direct assay; IEA electronic annotation

Genes annotated directly (1):
- mtlD (mannitol-1-phosphate 5-dehydrogenase): enables, IDA PMID:2111176; IDA PMID:6384188; IEA; IBA
